Set: sec24c
Organism: Homo sapiens
Source: Harmonizome dataset GeneRIF Biological Term Annotations
Set type: biological term
Association: gene-biological term associations from literature-supported statements describing functions of genes
Measurement: association by literature curation
SEC24 family member C. The protein encoded by this gene is a member of the SEC24 subfamily of the SEC23/SEC24 family, which is involved in vesicle trafficking. The encoded protein has similarity to yeast Sec24p component of COPII. COPII is the coat protein complex responsible for vesicle budding from the ER. The product of this gene may play a role in shaping the vesicle, as well as in cargo selection and concentration. Alternatively spliced transcript variants encoding the same protein have been identified. [provided by RefSeq, Jul 2008] (NCBI Entrez Gene Database, 9632)

Genes (3):
- SEC24C (SEC24 homolog C, COPII component)
- SLC6A4 (solute carrier family 6 member 4)
- SEC23A (SEC23 homolog A, COPII component)
